# IODOPHENPROPIT

Organism: Homo sapiens
Source: Probes & Drugs

Targets (27):
- SCN10A (sodium voltage-gated channel alpha subunit 10): biochemical pActivity 6.0
- MEN1 (menin 1): biochemical pActivity 4.4
- OPRM1 (opioid receptor mu 1): biochemical pActivity 5.08
- SIGMAR1 (sigma receptor chaperone 1): biochemical pActivity 6.77
- LEF: biochemical pActivity 4.6
- ADRA2C (adrenoceptor alpha 2C): biochemical pActivity 6.92
- HTR3A (5-hydroxytryptamine receptor 3A): biochemical pActivity 7.96
- CYP3A4 (cytochrome P450 family 3 subfamily A member 4): biochemical pActivity 6.1
- HRH1 (histamine receptor H1): biochemical pActivity 5.77
- HRH4 (histamine receptor H4): biochemical pActivity 7.9; cellular pActivity 7.96
- KMT2A (lysine methyltransferase 2A): biochemical pActivity 4.4
- TSHR (thyroid stimulating hormone receptor): biochemical pActivity 4.4
- CYP1A2 (cytochrome P450 family 1 subfamily A member 2): biochemical pActivity 4.8
- CHRM1 (cholinergic receptor muscarinic 1): biochemical pActivity 5.82
- CHRM3 (cholinergic receptor muscarinic 3): biochemical pActivity 5.43
- HTR4 (5-hydroxytryptamine receptor 4): biochemical pActivity 6.28
- CHRM2 (cholinergic receptor muscarinic 2): biochemical pActivity 5.7
- ORAI1 (ORAI calcium release-activated calcium modulator 1): biochemical pActivity 6.32
- HTR1A (5-hydroxytryptamine receptor 1A): biochemical pActivity 5.64
- HTR2A (5-hydroxytryptamine receptor 2A): biochemical pActivity 5.72
- ADRA1A (adrenoceptor alpha 1A): biochemical pActivity 5.82
- TP53 (tumor protein p53): biochemical pActivity 4.9
- DRD2 (dopamine receptor D2): biochemical pActivity 5.35
- HRH2 (histamine receptor H2): biochemical pActivity 5.64
- NISCH (nischarin): biochemical pActivity 6.28
- DRD3 (dopamine receptor D3): biochemical pActivity 5.74
- HRH3 (histamine receptor H3): biochemical pActivity 8.18; cellular pActivity 8.1
